GO term: calcium-dependent cysteine-type endopeptidase activity
Species: Gallus gallus
Database: Gene Ontology annotations
Description: Catalysis of the hydrolysis of nonterminal peptide bonds in a polypeptide chain by a mechanism using a cysteine residue at the enzyme active center, and requiring the presence of calcium.
Identifier: GO:0004198
Parent terms: is a cysteine-type endopeptidase activity
Aspect: molecular function
Evidence codes: IBA biological aspect of ancestor; IEA electronic annotation; IMP mutant phenotype; ISS sequence or structural similarity

Genes annotated directly (6):
- ADGB (androglobin): enables, IEA
- CAPN2 (calpain 2): enables, IEA; IBA; ISS
- CAPN3 (calpain 3): enables, IEA; IBA; ISS
- CAPN7 (calpain 7): enables, IEA
- CAPN9 (calpain 9): enables, IEA
- PTK2 (protein tyrosine kinase 2): enables, IMP PMID:15340073

Genes annotated directly: enables, IEA; IBA (9):
CAPN1, CAPN10, CAPN11, CAPN13, CAPN14, CAPN15, CAPN6, CAPN8, OMP
